Organism: Homo sapiens
Source: ChEA3 tissue library, innate immunity
Content: genes co-expressed with the factor in samples of this tissue

Co-expressed genes (300):
PIK3CG, PPP1R16B, REPIN1, PIK3CD, NCOA3, LCP1, SINHCAF, TTF2, SLC7A6, STK4, ZBTB33, NFATC2IP, OTULIN, KDM2B, ABCB10, CNOT1, TBC1D4, PTBP3, ZNF736, IRAK4, NUP153, SUZ12, ITGA4, MOB1A, STAT6,
NUP205, MIS18BP1, CPT1A, SFMBT2, FCHSD2, NAA25, RPAP3, SEPTIN6, SETDB1, IL18R1, RPS6KA4, ARF3, PPHLN1, BSPRY, FNBP1, RBL1, SLC15A4, GCN1, LIMD1, PKN3, LRRC8D, LY75-CD302, CEP350, PARP4, AKNA,
LBR, PLAC8, NCAPD3, SCAF11, ACTN4, GLT1D1, PRPF8, RAB11FIP1, SIGLEC6, ZNF551, SPG11, KDM2A, ZNF852, ADAT1, ADAR, NRDC, MBNL1, DOCK8, ELF1, XRN2, RASSF2, PGAM5, TIFAB, MTMR12, MTRR,
TPM3, CERS6, RPS24P17, HOXB4, IDE, STIL, SENP1, IRF8, QTRT2, TRAPPC10, RFWD3, NUP210, TOMM34, CS, ZNF175, UVRAG, NUP160, ATP11B, NMT1, KARS1, INTS8, RFX5, TUBGCP3, DSG2, KNTC1,
UBE3C, SLC12A3, SLC67A2, CEP192, PIP5K1A, NIN, CARD11, TMED8, IDH3A, CNOT10, USP10, GEN1, HMGN4, BAIAP2L1, NSF, RP3-468K18.6, BORA, ZNF137P, LPGAT1, CHAF1A, CSF2RB, TRAPPC8, RP11-717K11.2, MPHOSPH9, ATP6V0A2,
EDEM1, C12orf75, SLC37A1, WWP2, ZBED10P, HMSD, XRCC5, FYTTD1, SLFN13, HSH2D, KDM5A, SEPSECS, USP45, NFATC3, ANKRD33B, MAP3K1, MARS1, PRRG4, SMARCD1, TXNDC5, ATP11C, MYL12A, UHMK1, ANAPC1, DOCK10,
TRRAP, SF3A1, ZNF705EP, BRCA2, BRI3BP, TDRD1, JADE2, CYB5B, ATR, AFF1, CDK2, WAPL, SEL1L3, DDX18, INPP5D, NDE1, C5orf34, SLC9A7, MYOT, GPR160, TMPO, SLC10A7, TGS1, JADE3, IGLVIVOR22-1,
SIDT1, DCK, PIGCP1, XPNPEP1, HEATR1, NUP155, NUP50, CEP128, LY75, PTK2B, COG2, AVEN, NFATC2, DGKE, RIC1, RP11-551L14.8, RHEX, BTK, WIPF1, WBP11, ZGRF1, SUSD1, CD2AP, OFD1, TP53,
RP11-244H3.4, EPB41, CHTF8, RP11-356M20.1, RP11-488L18.4, CTD-2561J22.2, IFI16, ZNF655, TBC1D13, DENND1B, CDC14A, PAN2, MRE11, KICS2, ZDHHC18, NCBP1, POLE, SLC5A6, SAMD9L, CNN2, ATAD2, RP11-381E24.1, ZNF107, FMC1-LUC7L2, HOXB3,
ZNF792, NCKAP1L, AQR, AC005682.6, POGK, BTAF1, NKD2, CEP120, TEP1, SHCBP1, TLR7, TMCC3, FAM81A, ZNF789, SETX, SF3B3, SPRED2, SYCP2L, ARFGEF2, CEP85, ABHD15, TMEM131L, INO80, NOP9, CARMIL2,
CCDC18, NUP98, MYOM1, WDR33, GINS1, TAF5L, CMTM6, AMMECR1, CCDC68, TSSK4, PRKCB, DEK, UTP20, RP11-540B6.3, XPO4, UBR2, ITCH, KLF13, XPO6, GTSF1, ZBTB39, PDS5A, CASP8AP2, RPL12P10, TCP11L1,
VN1R83P, PARPBP, NUB1, RAB29, NLRP2, PRMT2IP, RELCH, VARS1, SEC31A, TPP2, SFT2D2, SIGLEC29P, SEMA7A, CASP8, AURKA, TNPO3, CIP2A, TCL1A, LRRC61, NET1, ZNF839, ORC1, ANKRD61, GTF3C2, TYW3

Transcription factor: IKZF1 (IKAROS family zinc finger 1)
